Organism: Rattus norvegicus
Source: Gene Ontology annotations
Aspect: molecular function
Evidence codes: IBA biological aspect of ancestor; IEA electronic annotation; ISO sequence orthology

Genes annotated directly (3):
- Fcer1a: enables, ISO
- Fcer1g: enables, IEA; IBA; ISO
- Fcgr3a: enables, ISO

Further genes annotated to more specific terms (1):
Fcer2

GO term: IgE receptor activity
Combining with an immunoglobulin of the IgE isotype via the Fc region, and transmitting the signal from one side of the membrane to the other to initiate a change in cell activity.
Identifier: GO:0019767
Parent terms: is a immunoglobulin receptor activity
Child terms with annotated genes: high-affinity IgE receptor activity (1); low-affinity IgE receptor activity (1)
